GO term: regulation of extracellular matrix disassembly
Species: Xenopus laevis
Database: Gene Ontology annotations
Description: Any process that modulates the rate, frequency or extent of extracellular matrix disassembly. Extracellular matrix disassembly is a process that results in the breakdown of the extracellular matrix.
Identifier: GO:0010715
Synonyms: regulation of extracellular matrix breakdown; regulation of extracellular matrix degradation
Parent terms: is a regulation of extracellular matrix organization
Regulates: regulates extracellular matrix disassembly
Aspect: biological process
Evidence codes: IEA electronic annotation

Genes annotated directly (3):
- ddr2.L (discoidin domain receptor tyrosine kinase 2 L homeolog): acts upstream of or within, IEA
- ddr2.S (discoidin domain receptor tyrosine kinase 2 S homeolog): acts upstream of or within, IEA
- ddr2l.S (discoidin domain receptor tyrosine kinase 2 like S homeolog): acts upstream of or within, IEA
